Organism: Homo sapiens
Source: DSigDB
Evidence: PubChem bioassay activity

Targets (4):
- ESR1 (estrogen receptor 1): Potency 4.522 uM
- PPARG (peroxisome proliferator activated receptor gamma)
- PRKACB (protein kinase cAMP-activated catalytic subunit beta)
- PRKAR2B (protein kinase cAMP-dependent type II regulatory subunit beta)

Compound: flurbiprofen
